RPL5 (Saccharomyces cerevisiae): relations recorded in curated interaction databases

RPL5 interacts with ADH1 (IntAct) [PMID 16284124, 16429126]; ARD1 (IntAct) [PMID 16429126]; BMS1 (BioGRID) [PMID 21724601]; CDC16 (IntAct) [PMID 16429126]; CYC1 (IntAct) [PMID 16284124]; DSN1 (BioGRID) [PMID 21107429]; ECM1 (IntAct/BioGRID) [PMID 16429126, 20348449]; ENO1 (IntAct) [PMID 16284124]; ENO2 (IntAct) [PMID 16284124]; ESF1 (IntAct) [PMID 16429126]; FPR1 (IntAct) [PMID 16284124]; GPN2 (IntAct) [PMID 16429126]; GPT2 (IntAct) [PMID 16429126]; HAS1 (IntAct) [PMID 16429126]; HMG2 (IntAct) [PMID 16429126]; IMD3 (IntAct/BioGRID) [PMID 16429126]; INO80 (IntAct) [PMID 16429126]; KRI1 (IntAct) [PMID 16429126]; LEU1 (IntAct) [PMID 16284124]; LSG1 (IntAct/BioGRID) [PMID 12374754, 16429126, 19789271, 19797079, 23142978]; LSM1 (BioGRID) [PMID 23222640]; LSM2 (IntAct) [PMID 16429126]; MDN1 (IntAct) [PMID 16429126]; MID1 (BioGRID) [PMID 27935186]; MRPL22 (IntAct) [PMID 16429126].
RPL5 interacts with MRT4 (IntAct/BioGRID) [PMID 16429126, 19789271, 19797079]; NAF1 (BioGRID) [PMID 15798213]; NHP2 (IntAct) [PMID 16429126]; NIP7 (IntAct/BioGRID) [PMID 16429126]; NMD3 (IntAct/BioGRID) [PMID 16429126]; NOC4 (BioGRID) [PMID 29361028]; NOP2 (IntAct/BioGRID) [PMID 16429126]; NOP58 (IntAct/BioGRID) [PMID 12150911, 16429126]; NOT3 (IntAct) [PMID 16429126]; NPR1 (IntAct) [PMID 16429126]; NSA2 (IntAct/BioGRID) [PMID 16429126, 16861225]; OLA1 (IntAct) [PMID 16284124]; ORC1 (BioGRID) [PMID 20595233]; PAB1 (IntAct) [PMID 16284124]; PGK1 (IntAct) [PMID 16284124]; PIM1 (IntAct) [PMID 16429126]; PUS1 (IntAct) [PMID 16429126]; PWP1 (IntAct) [PMID 16429126]; PWP2 (BioGRID) [PMID 19789271]; RPF1 (IntAct/BioGRID) [PMID 16429126]; RPF2 (IntAct/BioGRID) [PMID 16429126, 17938242, 18448671, 21926967, 22319211, 22893726 and 2 more]; RPL13A (IntAct) [PMID 16284124, 16429126]; RPL18A (IntAct/BioGRID) [PMID 16429126]; RPL23A (IntAct/BioGRID) [PMID 16429126]; RPL27A (IntAct) [PMID 16429126].
RPL5 interacts with RPL28 (IntAct) [PMID 16429126]; RPL3 (IntAct) [PMID 16429126]; RPL30 (IntAct) [PMID 16429126]; RPL35A (IntAct) [PMID 16429126]; RPL36A (IntAct) [PMID 16429126]; RPL38 (IntAct) [PMID 16429126]; RPL7A (IntAct) [PMID 16429126]; RPN1 (IntAct/BioGRID) [PMID 16284124, 18757749]; RPN2 (IntAct) [PMID 16284124]; RPS2 (IntAct) [PMID 16284124]; RPS27A (IntAct) [PMID 16284124]; RRP1 (IntAct/BioGRID) [PMID 15100437, 16429126]; RRP12 (IntAct/BioGRID) [PMID 16429126]; RRP15 (BioGRID) [PMID 15769876]; RRS1 (IntAct/BioGRID) [PMID 16100378, 16429126, 17938242]; SEM1 (IntAct) [PMID 16284124]; SLF1 (BioGRID) [PMID 22271760]; SMC3 (IntAct) [PMID 16429126]; SSA1 (IntAct/BioGRID) [PMID 16284124, 23217712, 26217697]; SSA2 (IntAct) [PMID 16284124]; SYS1 (IntAct) [PMID 16429126]; TAF1 (IntAct) [PMID 16429126]; TAL1 (IntAct) [PMID 16284124]; TIF1 (IntAct) [PMID 16284124]; TOM1 (BioGRID) [PMID 27552055].
RPL5 interacts with TSR3 (IntAct) [PMID 16429126]; UBP1 (IntAct) [PMID 16429126]; URB1 (BioGRID) [PMID 15226434]; URB2 (BioGRID) [PMID 19789271]; UTP15 (IntAct) [PMID 16429126]; UTP20 (IntAct) [PMID 16429126]; UTP23 (IntAct) [PMID 16429126].
RPL5 is in a complex with RPL10 (IntAct) [PMID 14681455]; RPL23A (IntAct) [PMID 14681455]; RPL28 (IntAct) [PMID 14681455]; RPL29 (IntAct) [PMID 14681455]; RPL3 (IntAct) [PMID 14681455]; RPL30 (IntAct) [PMID 14681455]; RPL32 (IntAct) [PMID 14681455]; RPL38 (IntAct) [PMID 14681455]; RPL39 (IntAct) [PMID 14681455].